Disease: Meier-Gorlin syndrome 9
Species: Danio rerio
Database: Alliance of Genome Resources disease annotations
Description: A Meier-Gorlin syndrome that is characterized by short stature, microtia, and patellar hypoplasia or absence and that has material basis in homozygous or compound heterozygous mutation in the GINS3 gene on chromosome 16q21.
Identifier: DOID:0051069
Synonyms: MGORS9
Parent terms: is a autosomal recessive disease; is a Meier-Gorlin syndrome
Evidence codes: IEA electronic annotation

Associated genes (1):
- gins3 (GINS complex subunit 3): implicated via orthology, IEA based on GINS3 (Hsa)
